Organism: Arabidopsis thaliana
Source: Gene Ontology annotations
Aspect: biological process
Evidence codes: IBA biological aspect of ancestor

Genes annotated directly (1):
- BRK1 (BRICK1): involved in, IBA

Further genes annotated to more specific terms (5):
SCAR2, WAVE2, SCAR4, AT2G34150, WAVE5

GO term: regulation of Arp2/3 complex-mediated actin nucleation
Any process that modulates the frequency, rate or extent of actin nucleation mediated by the Arp2/3 complex and interacting proteins.
Identifier: GO:0034315
Parent terms: is a regulation of actin nucleation
Regulates: regulates Arp2/3 complex-mediated actin nucleation
Child terms with annotated genes: positive regulation of Arp2/3 complex-mediated actin nucleation (5)
